# AP-2 adaptor complex

Organism: Sus scrofa
Source: Gene Ontology annotations
Aspect: cellular component
Evidence codes: IBA biological aspect of ancestor; IEA electronic annotation

A heterotetrameric AP-type membrane coat adaptor complex that consists of alpha, beta2, mu2 and sigma2 subunits, and links clathrin to the membrane surface of a vesicle, and the cargo receptors during receptor/clathrin mediated endocytosis. Vesicles with AP-2-containing coats are normally found primarily near the plasma membrane, on endocytic vesicles. In at least humans, the AP-2 complex can be heterogeneric due to the existence of multiple subunit isoforms encoded by different alpha genes (alphaA and alphaC).

Genes annotated directly (10):
- STON2 (stonin 2): part of, IBA
- AP2S1 (adaptor related protein complex 2 subunit sigma 1): part of, IEA
- AP2A1 (adaptor related protein complex 2 subunit alpha 1): part of, IEA; IBA
- AP2M1 (adaptor related protein complex 2 subunit mu 1): part of, IBA; IEA
- EPS15 (epidermal growth factor receptor pathway substrate 15): part of, IEA
- AP2B1 (adaptor related protein complex 2 subunit beta 1): part of, IBA; IEA
- AP2A2 (adaptor related protein complex 2 subunit alpha 2): part of, IEA; IBA
- SLC18A3 (solute carrier family 18 member A3): part of, IBA
- PPP1R21 (protein phosphatase 1 regulatory subunit 21): part of, IBA
- TBC1D5 (TBC1 domain family member 5): colocalizes with, IEA

Identifier: GO:0030122
Synonyms: HA2; HA2 clathrin adaptor
Parent terms: is a clathrin adaptor complex; is a plasma membrane protein complex; part of clathrin coat of endocytic vesicle; part of clathrin coat of coated pit
